# Microtubule associated serine/threonine kinase family (MAST)

Organism: Homo sapiens
Source: HGNC gene groups

The MAST kinases are highly conserved across nearly all eukaryotic groups, from single-celled protists to complex plants and animals. MAST1-4 are atypical in the AGC family. These large kinases possess multiple functional domains outside the AGC kinase core including the N-terminal domain of unknown function (DUF1908) and C-terminal PDZ domain. MASTL is shorter than the others as it only contains the kinase domain. References: PMID:37569286, PMID:40299535.

Members (5):
- MAST3 (microtubule associated serine/threonine kinase 3)
- MAST2 (microtubule associated serine/threonine kinase 2)
- MAST4 (microtubule associated serine/threonine kinase family member 4)
- MAST1 (microtubule associated serine/threonine kinase 1)
- MASTL (microtubule associated serine/threonine kinase like)

Identifier: HGNC group 3486
Parent terms: subgroup of AGC family kinases
